Organism: Drosophila melanogaster
Source: Gene Ontology annotations
Aspect: biological process
Evidence codes: IBA biological aspect of ancestor; IDA direct assay

Genes annotated directly (1):
- Fic (Fic domain-containing protein): involved in, IDA PMID:19503829; IDA PMID:25395623; IDA PMID:29089387; IBA

GO term: protein adenylylation
The addition of an adenylyl group (adenosine 5'-monophosphate; AMP) to a protein amino acid.
Identifier: GO:0018117
Synonyms: protein adenylation; protein amino acid adenylylation; protein AMPylation
Parent terms: is a protein nucleotidylation
